Set: glycoside biosynthetic process (GO:0016138)
Species: Caenorhabditis elegans
Database: WormEnrichr library GO Biological Process AutoRIF
Set type: genes linked to the term through PubMed papers that mention both

Genes (12):
- sir-2.1 (NAD-dependent protein deacetylase sir-2.1)
- daf-16 (Forkhead box protein O)
- skn-1 (BZIP domain-containing protein;Protein skinhead-1)
- hsf-1 (Heat shock transcription factor hsf-1)
- mev-1 (Succinate dehydrogenase cytochrome b560 subunit, mitochondrial)
- eat-2 (Neuronal acetylcholine receptor subunit eat-2)
- T22D1.2
- daf-2 (Insulin-like receptor subunit beta;Protein kinase domain-containing protein;receptor protein-tyrosine kinase)
- alfa-1 (ALS/FTD Associated gene homolog)
- hsp-16.1 (Heat shock protein Hsp-16.1/Hsp-16.11)
- hsp-16.2 (Heat shock protein hsp-16.2;SHSP domain-containing protein)
- ced-9 (Apoptosis regulator ced-9)
